Organism: Homo sapiens
Source: miEAA, miRWalk GO mature

microRNAs (2):
hsa-miR-7-5p, hsa-miR-877-3p

microRNA set: GO0006684 sphingomyelin metabolic process
